MAZ K562 HG19
Homo sapiens, ChEA3, ENCODE ChIP-seq library

Content: genes bound by the factor in one ENCODE ChIP-seq experiment

Putative targets (1840):
AADAT, AAMP, AARS1, AASDH, AASDHPPT, AATF, ABCA1, ABCA11P, ABCA7, ABCA8, ABCF3, ABHD11, ABHD17A, ABHD17C, ABHD2, ABHD4, ABL2, ABR, ABT1, ACAA2, ACAD11, ACAD8, ACADSB, ACAP1, ACBD3,
ACBD4, ACBD7, ACKR3, ACP1, ACP2, ACSF3, ACTA2, ACTL6B, ACTL8, ACVR2B, ADAMTS10, ADAR, ADAT3, ADCK2, ADGRD1, ADPGK, AFAP1, AGBL4, AGL, AGO3, AGPS, AHSA2P, AIDA, AIMP2, AKAP17A,
AKAP8L, AKTIP, ALAS2, ALDH1A2, ALG12, ALG14, ALKBH2, ALKBH3, ALKBH8, ALX4, AMACR, AMIGO1, AMZ2, ANAPC10, ANKDD1A, ANKEF1, ANKRD27, ANKRD7, ANO9, AP1B1, AP1S3, AP2A2, AP3M1, AP4B1, AP5M1,
APBB2, APBB3, APIP, APLN, APLNR, APLP1, APOC1P1, APOL1, APOL4, APOOL, AQP10, AQP8, AQR, ARF6, ARFGAP2, ARFGEF2, ARFIP2, ARG2, ARHGAP15, ARHGAP22, ARHGEF12, ARHGEF15, ARHGEF40, ARL1, ARL2,
ARL2-SNX15, ARMC3, ARMC6, ARMCX3, ARPC1A, ARRDC2, ARSK, ART1, ARX, ASAP1, ASAP3, ASB3, ASB6, ASCC2, ASIC4, ASL, ASPSCR1, ASZ1, ATG12, ATG16L1, ATG7, ATIC, ATN1, ATP10D, ATP1A3,
ATP5F1D, ATP5MF, ATP5MF-PTCD1, ATPAF1, ATRIP, ATRN, ATXN1L, ATXN7L1, AURKA, B3GALNT2, B3GALT2, B9D1, BAGE, BARD1, BAX, BBS1, BBS10, BBS4, BBX, BCAS4, BCAT2, BCDIN3D, BCKDHB, BCL2L13, BCO2,
BCRP2, BCS1L, BDH2, BEND6, BEST1, BEX5, BIN1, BIN3, BLM, BLVRA, BMP8A, BMS1P4, BORCS5, BPGM, BPHL, BRD3OS, BRD8, BRF2, BROX, BSN, BTBD18, BTBD19, BTF3, BTK, C1D,
C1QBP, C1S, C3AR1, CA14, CA9, CABIN1, CACNA2D4, CALCOCO1, CALCRL, CALML4, CALR3, CAMK1, CAMK2D, CAMK2N1, CAMK2N2, CAMK4, CAMKK1, CAMKMT, CAMKV, CAMTA1, CAPG, CAPN5, CARD6, CARD9, CARS2,
CASP6, CASP7, CASP8AP2, CAVIN2, CBLB, CBLC, CBLL1, CBX6, CBY1, CCAR2, CCDC116, CCDC121, CCDC13, CCDC134, CCDC138, CCDC152, CCDC159, CCDC163, CCDC180, CCDC191, CCDC24, CCDC28A, CCDC34, CCDC40, CCDC60,
CCDC68, CCDC77, CCDC88C, CCNB1, CCNG1, CCT3, CCT4, CCT5, CCT6A2P, CCZ1, CCZ1B, CD164, CD33, CD37, CD3D, CD68, CDADC1, CDC123, CDC26, CDC73, CDCP1, CDIPT, CDK5RAP1, CDK5RAP2, CDK5RAP3,
CDK7, CDKL3, CEBPZ, CECR2, CELA2A, CEND1, CENPA, CENPB, CENPC, CENPE, CENPF, CENPH, CENPL, CENPW, CEP104, CEP112, CEP192, CEP41, CEP44, CEP85, CERS5, CES3, CETN1, CFAP74, CFAP92,
CFDP1, CFH, CGB1, CGGBP1, CGRRF1, CHD8, CHDH, CHKA, CHN1, CHRNA2, CHST13, CHTOP, CHUK, CIAO3, CIAPIN1, CIBAR1, CILK1, CLCN5, CLEC11A, CLIP2, CLK2, CLN6, CLNS1A, CLTCL1, CLU,
CMC1, CMTM4, CNNM3, CNOT10, CNOT12, CNOT3, CNOT4, CNTROB, COA4, COBLL1, COL15A1, COMMD4, COPB1, COPE, COPS5, COPS9, COQ10B, COQ5, COQ9, COX11, COX6A1, COX6B1, CPEB4, CPLX3, CPTP,
CRAMP1, CRB2, CRBN, CREB3L3, CRIPTO, CRYL1, CSAG1, CSRP1, CSTB, CT45A1, CTDSPL, CTF1, CTH, CTNNBIP1, CTR9, CTSF, CTSL, CTTNBP2, CTU1, CWC15, CWC25, CWF19L1, CXCL2, CXXC1P1, CYCS,
CYP17A1, CYP2J2, CYP2U1, CYP3A5, CYP51A1, CYRIB, CYTH4, DARS2, DBI, DCAF4L2, DCBLD2, DCTD, DDIT3, DDX12P, DDX19A, DDX19B, DDX20, DDX21, DDX39A, DDX47, DDX50, DDX59, DECR2, DELE1, DEPDC1B,
DESI1, DGCR6, DGUOK, DHDDS, DHDH, DHODH, DHRS11, DHX37, DHX57, DHX58, DICER1, DIMT1, DIS3L2, DKKL1, DNAAF11, DNAH12, DNAJB11, DNAJC10, DNAJC11, DNAJC13, DNAJC17, DNAJC24, DNAJC25, DNAJC25-GNG10, DNAL1,
DNALI1, DNASE2, DNER, DNMBP, DNTTIP2, DOK1, DOK7, DOT1L, DPH2, DPH7, DPM1, DPP3, DPY19L4, DPY30, DRC2, DRG1, DRG2, DSCC1, DSTN, DTNB, DTWD2, DTYMK, DUS4L, DUSP21, DUSP5,
DXO, DYNC1H1, DYSF, DZANK1, E2F4, E2F5, ECHDC3, EDARADD, EDC3, EEF1AKMT2, EEF1B2, EEF2, EFCAB6, EFCAB7, EFHC1, EFHC2, EFNB1, EGFL7, EGR4, EHHADH, EID2, EIF2AK3, EIF2B3, EIF3E, EIF3G,
EIF3J, EIF3L, ELOF1, ELOVL7, ELP3, EMC2, EMC9, EMG1, EML5, ENGASE, ENOSF1, ENTPD3, ENTR1, EPC2, EPHB4, EPS15, EPS8L2, ERBB3, ERCC2, ERCC3, ERCC6L, ERICH1, ERICH6, ERMAP, ERV3-1,
ERVFRD-1, ERVK13-1, ESPL1, ESPNL, ESR2, ESYT1, ETHE1, ETV2, EVC, EXD3, EXOC1, EXOC3, EXOC5, EXT1, F2R, F5, FADS6, FAH, FAHD2A, FAM124A, FAM167A, FAM43A, FAM43B, FAM50A, FAM78A,
FAM89B, FASTKD2, FASTKD5, FBXL6, FBXL8, FBXL9P, FBXO21, FBXO4, FBXO48, FBXW9, FCGR2A, FCHSD1, FCSK, FDPS, FECH, FEV, FGD1, FGD2, FGF14-IT1, FGF2, FGFR1OP2, FGFR4, FICD, FKBP1A, FKBP1A-SDCBP2,
FKBP1B, FKBPL, FKTN, FLCN, FLT3LG, FMNL2, FN3K, FNDC4, FOSL1, FOXK2, FOXP4, FPGS, FRMD8, FSD1, FSIP1, FXYD5, FZD3, FZR1, G6PC3, GAB1, GAB3, GAD1, GAL, GAS2L3, GATB,
GBGT1, GCSH, GDF2, GDI1, GDPD3, GEM, GFOD1, GHDC, GLI4, GLMN, GLUD2, GMFB, GMFG, GNAL, GNAO1, GNAS-AS1, GNL2, GNL3, GNL3L, GNPAT, GNPNAT1, GNRHR2, GOLGA5, GOLGB1, GOLIM4,
GOLPH3L, GOLT1B, GON4L, GORAB, GOSR1, GPATCH3, GPATCH4, GPATCH8, GPR160, GPR3, GPSM2, GRIK4, GRIN2C, GRK2, GRPEL2, GRTP1, GSDME, GSTCD, GSTT1, GTF2A2, GTF2H2C, GTF3C1, GTF3C5, GTPBP4, GTSF1,
GUSB, GUSBP1, GUSBP4, GXYLT2, GZMM, H2AC16, H2AC21, H2AC4, H2AC6, H2AC8, H2BC7, H2BC9, H3P6, HACD2, HEATR1, HEATR5B, HELLS, HES7, HEY2, HIF1AN, HIGD2A, HIGD2B, HILPDA, HIP1R, HJURP,
HJV, HLF, HM13, HMG20B, HMGCL, HMGN1, HMGXB3, HNRNPA1L2, HNRNPH2, HNRNPLL, HNRNPR, HNRNPUL1, HOMER3, HOMEZ, HS2ST1, HSD11B2, HSD17B10, HSD17B11, HSD17B6, HSP90AB1, HSP90B1, HSPA5, HTR3A, HTR7, HYOU1,
ICAM1, IDH3A, IFI27L1, IFI30, IFI6, IFITM2, IFT122, IFT22, IFT46, IFT57, IFT88, IGDCC4, IGF1, IGSF3, IL11RA, IL17RD, IL17RE, IL21R, IL32, ILF2, IMPACT, ING4, ING5, INO80, INO80B,
INO80B-WBP1, INPP5E, INPP5J, INSIG2, INSYN2B, INTS12, INTS13, INTS5, INTS8, IP6K2, IPPK, IQCB1, IQCC, IQGAP3, IRAK4, IRF4, ISOC2, IST1, ITGA6, ITGB1BP1, ITM2B, ITM2C, ITSN1, JADE3, JMJD7,
JMJD7-PLA2G4B, JMY, JPH4, JRKL, KANK3, KBTBD6, KBTBD7, KBTBD8, KCNA4, KCNC3, KCNJ2-AS1, KCNJ8, KCNQ1, KCNS1, KCTD12, KCTD17, KCTD19, KCTD5, KCTD7, KDELR2, KDELR3, KDM2B, KIAA0319, KIAA0513, KIAA1328,
KIAA1586, KIAA1958, KIDINS220, KIF13A, KIF14, KIF16B, KIF20B, KIF21B, KIF2C, KIF7, KIFC3, KIZ, KLC3, KLF14, KLF8, KLHL22, KLHL25, KLHL28, KLHL42, KLK10, KPNA4, KRABD4, KRAS, KRT10, KRT17,
KXD1, KYAT3, L3MBTL2, LAMTOR3, LARS1, LAS1L, LCAT, LDB1, LDHAL6A, LDOC1, LGALS3, LGMN, LHFPL5, LIG1, LIG4, LIMA1, LIMK2, LIN7C, LINC00115, LINC00221, LINC01530, LLPH, LMAN2, LMNB2, LMOD1,
LOH12CR2, LPCAT3, LRAT, LRATD2, LRBA, LRGUK, LRP5, LRRC23, LRRC24, LRRC28, LRRC58, LRRC8E, LRRFIP2, LRRK2, LSM4, LSS, LTA4H, LUC7L3, LY75, LY75-CD302, LYL1, LYSMD4, LYST, LYZ, LZTR1,
M6PR, MACO1, MACROD1, MAD2L1BP, MAGEA1, MAGEC1, MAGEC2, MAGEH1, MAGI3, MALT1, MAN2B1, MANBA, MAP2K2, MAP2K3, MAP3K11, MAPK11, MAPK8IP3, MAPT, MARCHF10, MARCHF6, MARF1, MARS2, MAST1, MAST3, MAT1A,
MAT2B, MAU2, MBD3, MBNL2, MBTPS1, MCAT, MCM2, MCM3, MCM6, MCOLN3, MCRIP1, MCRS1, MCUB, MDM4, MEAF6, MEAK7, MED13L, MED18, MED23, MED4, MED9, MEF2D, MEIS3, METAP1D, METTL16,
METTL18, METTL27, METTL2A, METTL2B, MFNG, MID1, MID1IP1, MIMS1, MIPEP, MIR100HG, MIR1307, MIR181A2HG, MIR197, MIR2110, MIR2861, MIR3154, MIR3175, MIR320A, MIR3960, MIR4271, MIR4435-1, MIR4435-2, MIR4665, MIR4690, MIR4707,
MMAA, MMAB, MMP28, MMRN2, MNS1, MOAP1, MORC1, MOSPD2, MPI, MPP1, MPST, MRE11, MRI1, MRPL10, MRPL12, MRPL21, MRPL24, MRPL3, MRPL38, MRPL41, MRPL45, MRPL45P2, MRPS16, MRPS21, MRPS26,
MRPS28, MRPS33, MRPS6, MRTFB, MSL1, MSL3, MTFR1, MTG2, MTHFD1, MTHFSD, MTIF2, MTMR10, MTMR14, MTR, MUC4, MUL1, MVD, MVP, MX1, MYADM, MYH14, MYL6, MYO9B, MYZAP, NAA20,
NADSYN1, NAGA, NAGPA, NAP1L4, NAP1L5, NARS2, NAT9, NAXE, NBEA, NBEAL2, NBPF3, NCAM2, NCDN, NCF4, NCR1, NCSTN, NDFIP1, NDN, NDOR1, NDUFA1, NDUFA3, NDUFA6, NDUFAB1, NDUFAF1, NDUFB10,
NDUFB5, NDUFB7, NDUFS8, NEMP1, NEU3, NEXN, NF2, NFE2L3, NFS1, NGDN, NHERF2, NHLRC4, NHP2, NIFK, NIN, NIPSNAP3B, NIT1, NKD1, NKX3-1, NLE1, NME9, NMRAL2P, NNMT, NOC2L, NOC4L,
NOD1, NOL12, NOL7, NOP10, NOP53, NOSIP, NPEPPS, NPR1, NQO1, NR3C2, NRBP2, NRG2, NRN1L, NSUN3, NSUN6, NT5C3A, NT5DC2, NTAN1, NTPCR, NUB1, NUCB2, NUDCD1, NUDT19, NUDT22, NUDT9,
NUFIP1, NUP160, NUP85, NUP93, NVL, NXF1, OAF, OBI1, OCA2, OCRL, OFD1, OGFOD1, OIP5, OPA1, OPHN1, OR2L13, OSBPL2, OSBPL3, OSBPL7, OSCAR, OSTF1, OSTM1, OTULINL, OXTR, P2RX7,
P4HA2, P4HA3, PA2G4, PACC1, PACRGL, PAEP, PAGE1, PAICS, PAK4, PANX1, PARD6B, PARP10, PAXBP1, PBK, PBRM1, PCBD2, PCGF3, PCK2, PCOLCE2, PCOTH, PCSK5, PCYOX1L, PCYT1A, PDCD7, PDE4DIP,
PDGFB, PDGFRB, PDHB, PDIA6, PDLIM1, PDLIM3, PDRG1, PDSS2, PDXDC1, PELI2, PEPD, PES1, PET117, PEX1, PFDN1, PFDN2, PFDN4, PFKFB2, PFN2, PGAP2, PGAP3, PGM2L1, PGR, PHB2, PHPT1,
PIAS2, PICK1, PIGL, PIGT, PIGX, PIH1D2, PIK3CA, PIK3CG, PIK3R4, PIP5K1B, PITPNA, PIWIL4, PJA1, PJA2, PKN1, PKNOX1, PLA2G15, PLAT, PLAU, PLBD1, PLCXD1, PLEKHA1, PLEKHG1, PLEKHG4, PLEKHG6,
PLEKHH1, PLEKHH2, PLEKHM1P1, PLEKHM2, PLIN5, PLLP, PLOD1, PLPBP, PLPP7, PLSCR4, PM20D2, PMM1, PMM2, PMPCA, PNMA3, PNMA8B, PNPLA8, PNPO, PNPT1, PODXL2, POGLUT1, POLD4, POLQ, POLR2F, POLR2J2,
POLR2K, POLR3D, POLR3GL, POLRMT, PON3, POU2F2, PPARA, PPARD, PPFIBP1, PPFIBP2, PPID, PPIE, PPM1G, PPOX, PPP1CC, PPP1R21, PPP1R37, PPP2R1B, PPP2R3C, PPP2R5A, PPP3R1, PPP6C, PPP6R3, PPWD1, PQBP1,
PRDM10-DT, PREB, PRIM1, PRKACA, PRKCA, PRMT5, PRMT7, PROSER1, PRP4K, PRPF18, PRR5, PRR7, PRRT4, PRSS30P, PRX, PRXL2B, PSD3, PSMA6, PSMC5, PSMD1, PSMD2, PSME1, PSMG1, PTAR1, PTCD2,
PTDSS2, PTER, PTGDR2, PTGR2, PTK7, PTOV1, PTPN13, PTPN21, PTPN22, PTPN23, PTPN6, PTPRE, PTPRF, PTPRN2, PTRH2, PURA, PXDC1, PYCR1, PYCR3, PYROXD2, PYY, QKI, QSER1, QTRT1, RAB10,
RAB1A, RAB20, RAB28, RAB33B, RAB36, RAB3D, RAB6B, RAC2, RAD17, RAD18, RAD51, RAD51AP2, RAD51C, RAD51D, RAD54L, RAD9A, RADIL, RAE1, RALGDS, RAMAC, RANBP1, RANBP2, RARS2, RASGEF1B, RASGRP1,
RASIP1, RASSF1, RASSF2, RASSF6, RB1, RBAK, RBM17, RBM19, RBM27, RBM41, RBMS2, RBMXL1, RBSN, RCC1, RCHY1, RECK, RETREG2, RFC5, RFK, RFNG, RFPL4B, RFTN1, RFX2, RFX5, RGS9,
RHBDD1, RHOBTB1, RHOT2, RINL, RINT1, RIOK2, RIPOR1, RMRP, RNASEH2A, RNF139, RNF167, RNF207, RNF213, RNF215, RNF26, RNF41, RNPC3, RNPS1, RNU11, ROCK1, ROCK2, ROMO1, RPAP1, RPGR, RPL13,
RPL23AP7, RPL31, RPL35, RPL35A, RPL38, RPL39, RPL41, RPL5, RPL9, RPLP0, RPP40, RPRM, RPS10, RPS10-NUDT3, RPS15, RPS15A, RPS19, RPS23, RPS26, RPS28, RPS6KA1, RPS6KA4, RPS6KB2, RPS6KC1, RPUSD2,
RPUSD4, RRAGA, RRAGD, RRN3, RRP1, RRP12, RSRC2, RSU1, RTKN2, RTL9, RTN3, RTN4IP1, RUNDC3A, RUSC1, RWDD1, S100A1, S1PR5, SACK1D, SAMD11, SAMM50, SAP30BP, SAP30L, SAT2, SBNO2, SCG5,
SCO1, SCYL3, SDC1, SDF4, SDHAP2, SDHC, SDR42E1, SEC14L3, SEC23IP, SEC24C, SEC31A, SEC61A2, SEC62, SEL1L, SELENOP, SELPLG, SEMA4F, SENP5, SEPTIN7, SERAC1, SERPINB1, SETD1B, SETD2, SETD4, SETDB2,
SEZ6, SF3A1, SFXN3, SGCB, SGCE, SGMS1, SGO2, SH2B1, SH2B2, SH2D1A, SH2D2A, SH2D3C, SH3BGRL2, SHCBP1, SHPRH, SHQ1, SIAH1, SIGLEC10, SIGLEC12, SIGLEC17P, SIK3, SIKE1, SIRAL1, SIRT2, SIRT4,
SIX5, SKA1, SLBP, SLC12A4, SLC16A9, SLC17A7, SLC22A15, SLC22A5, SLC23A1, SLC25A1, SLC25A10, SLC25A27, SLC25A4, SLC25A44, SLC25A46, SLC26A2, SLC35A2, SLC35B3, SLC35E2B, SLC37A1, SLC38A4, SLC38A6, SLC38A7, SLC45A2, SLC45A4,
SLC4A11, SLC50A1, SLC52A2, SLC5A3, SLC7A5, SLC7A5P2, SLC7A6OS, SLC8A2, SLC9B1, SLC9D1, SLF1, SLU7, SLX4, SLX9, SMAD4, SMARCC1, SMC3, SMC5, SMC6, SMG8, SMIM26, SMNDC1, SMPDL3B, SMU1, SMUG1,
SMYD2, SNAP25, SNAPC1, SNAR-G2, SNCB, SND1, SNHG10, SNHG12, SNHG3, SNHG7, SNHG9, SNORA14B, SNORA17A, SNORA57, SNORD32A, SNORD58A, SNRNP27, SNRNP40, SNRNP48, SNRPA1, SNRPB, SNRPE, SNRPF, SNTA1, SNU13,
SNX16, SNX19, SNX21, SNX30, SNX8, SOCS5, SORD, SOX13, SPAG8, SPARC, SPAST, SPATA13, SPATA2L, SPATA4, SPATA6, SPC25, SPCS1, SPI1, SPIN3, SPINK2, SPOCD1, SPOCK1, SPRY1, SPRYD4, SPTAN1,
SRBD1, SREK1IP1, SRFBP1, SRP9, SRRM3, SRRT, SS18L2, SSC5D, SSR2, SSR3, SSRP1, ST6GALNAC4, ST8SIA4, STAG3L2, STAG3L4, STARD7, STAT1, STAT5B, STAU1, STRADB, STRN4, STX17, STXBP1, STXBP5L, SUCLA2,
SUCLG1, SUGP2, SULF2, SULT1A2, SUMO1P1, SUPT20H, SUPT5H, SUSD1, SUSD4, SUV39H2, SUZ12, SVOP, SWI5, SYCE2, SYN3, SYNGR2, SYNJ2BP, SYNJ2BP-COX16, SYTL1, SYTL4, TACO1, TAF11, TAF13, TAF1D, TAF6,
TAF9B, TALDO1, TAMM41, TAOK3, TATDN3, TBC1D30, TBCEL, TCEANC, TCF7, TCFL5, TCL1A, TCP11, TCTN2, TDRKH, TECPR1, TEF, TEKT3, TEKT4P2, TENT2, TERF1, TESMIN, TET2, TEX11, TFB1M, TFDP2,
TFE3, TGFBR1, TGM2, THAP12, THAP3, THAP7-AS1, THNSL1, THPO, THRAP3, THSD1P1, TIA1, TIMM10B, TIMP1, TIMP2, TLL2, TLR10, TLR5, TLX1, TMA7, TMBIM1, TMED10, TMED3, TMEM106B, TMEM107, TMEM108,
TMEM11, TMEM117, TMEM131, TMEM134, TMEM135, TMEM139, TMEM147, TMEM156, TMEM161A, TMEM169, TMEM177, TMEM183A, TMEM183BP, TMEM184A, TMEM184C, TMEM185A, TMEM192, TMEM201, TMEM214, TMEM219, TMEM26, TMEM41B, TMEM59, TMEM74, TMEM86A,
TMEM87B, TMEM8B, TMF1, TMSB10, TMUB2, TNFRSF21, TNFSF10, TNIP2, TNNI3, TNRC6A, TNRC6B, TOMM20L, TOMM22, TOMM7, TOR1A, TP53, TP53I11, TP53TG1, TPCN1, TPD52, TPPP3, TPR, TRAFD1, TRAM2, TRAPPC8,
TRIAP1, TRIM11, TRIM56, TRIM61, TRIP4, TRMT10C, TRMT6, TRO, TRPC1, TRPT1, TRPV3, TSEN15, TSPAN5, TSR1, TSR2, TTC1, TTC21B, TTC7B, TTF1, TTLL6, TUBA1C, TUBAL3, TUBB2B, TUBB4B, TUT4,
TVP23A, TVP23C, TVP23C-CDRT4, TWF2, TXNDC2, TXNL1, TXNL4A, TXNRD1, TXNRD3, UBALD1, UBALD2, UBASH3A, UBE2A, UBE3D, UBE4A, UBOX5, UCHL3, UCK1, UFL1, UGDH, UGGT1, ULBP2, UNC45A, UNC93B1, UPF1,
UQCRQ, USF3, USP19, USP25, USP36, USP42, USP45, USP49, USPL1, UTP18, UTP20, VAC14, VDR, VEZF1, VMP1, VPS11, VPS25, VPS37B, VPS39, VRK3, VSIG10, VSNL1, VTA1, VTI1A, VTN,
WAS, WASHC2A, WASHC2C, WBP11, WBP2NL, WDFY1, WDR18, WDR19, WDR35, WDR53, WDR82, WDR83, WDR91, WDR97, WNT11, WNT9B, WRAP73, XIAP, XRCC1, XTBD1, YAE1, YAF2, YBX1, YIF1B, YIPF2,
YKT6, YPEL1, YWHAG, YWHAQ, ZBED11, ZBED8L, ZBTB24, ZBTB3, ZBTB35, ZBTB37, ZC2HC1A, ZC3HC1, ZCCHC4, ZCCHC7, ZDHHC16, ZDHHC7, ZFAND1, ZFAND2B, ZFP41, ZFYVE16, ZFYVE26, ZFYVE9, ZMAT5, ZMYM4, ZMYM5,
ZMYND10, ZMYND19, ZNF107, ZNF112, ZNF177, ZNF180, ZNF182, ZNF211, ZNF213, ZNF214, ZNF222, ZNF230, ZNF233, ZNF235, ZNF248, ZNF253, ZNF266, ZNF274, ZNF28, ZNF284, ZNF285, ZNF324, ZNF331, ZNF334, ZNF343,
ZNF350, ZNF367, ZNF398, ZNF408, ZNF41, ZNF432, ZNF433, ZNF44, ZNF440, ZNF441, ZNF45, ZNF451, ZNF461, ZNF484, ZNF500, ZNF501, ZNF502, ZNF510, ZNF512, ZNF519, ZNF525, ZNF528, ZNF540, ZNF543, ZNF546,
ZNF554, ZNF557, ZNF559-ZNF177, ZNF562, ZNF573, ZNF576, ZNF579, ZNF581, ZNF585B, ZNF587, ZNF599, ZNF600, ZNF615, ZNF619, ZNF658, ZNF665, ZNF671, ZNF677, ZNF684, ZNF687, ZNF700, ZNF707, ZNF709, ZNF761, ZNF774,
ZNF781, ZNF788P, ZNF805, ZNF813, ZNF823, ZNF826P, ZNF83, ZNF837, ZNF883, ZNHIT2, ZRSR2, ZSCAN12, ZSCAN21, ZSWIM1, ZSWIM3
